Organism: Homo sapiens
Source: Harmonizome dataset GO Cellular Component Annotations 2023
Set type: cellular component
Association: gene-cellular component associations from curated gene annotations
Measurement: association by literature curation

Genes (41):
- CCNA1 (cyclin A1)
- CCNA2 (cyclin A2)
- CCNB1 (cyclin B1)
- CCNB2 (cyclin B2)
- CCNB3 (cyclin B3)
- CCNC (cyclin C)
- CCND1 (cyclin D1)
- CCND2 (cyclin D2)
- CCND3 (cyclin D3)
- CCNE1 (cyclin E1)
- CCNE2 (cyclin E2)
- CCNF (cyclin F)
- CCNG1 (cyclin G1)
- CCNG2 (cyclin G2)
- CCNI (cyclin I)
- CCNI2 (cyclin I family member 2)
- CCNJ (cyclin J)
- CCNJL (cyclin J like)
- CCNK (cyclin K)
- CCNL2 (cyclin L2)
- CCNO (cyclin O)
- CCNP (cyclin P)
- CCNQ (cyclin Q)
- CCNY (cyclin Y)
- CDK1 (cyclin dependent kinase 1)
- CDK12 (cyclin dependent kinase 12)
- CDK13 (cyclin dependent kinase 13)
- CDK14 (cyclin dependent kinase 14)
- CDK16 (cyclin dependent kinase 16)
- CDK2 (cyclin dependent kinase 2)
- CDK3 (cyclin dependent kinase 3)
- CDK4 (cyclin dependent kinase 4)
- CDK5 (cyclin dependent kinase 5)
- CDK5R1 (cyclin dependent kinase 5 regulatory subunit 1)
- CDK5R2 (cyclin dependent kinase 5 regulatory subunit 2)
- CDK6 (cyclin dependent kinase 6)
- CDKN1A (cyclin dependent kinase inhibitor 1A)
- CKS1B (CDC28 protein kinase regulatory subunit 1B)
- CKS2 (CDC28 protein kinase regulatory subunit 2)
- CNPPD1 (cyclin Pas1/PHO80 domain containing 1)
- MCM2 (minichromosome maintenance complex component 2)

Set: cyclin-dependent protein kinase holoenzyme complex
Cyclin-dependent protein kinases (CDKs) are enzyme complexes that contain a kinase catalytic subunit associated with a regulatory cyclin partner. (Gene Ontology, GO_0000307)
Link: http://amigo.geneontology.org/amigo/term/GO:0000307
